Relations of Homo sapiens ADCYAP1R1 in curated interaction databases, through Pathway Commons

ADCYAP1R1 interacts with ADCYAP1 (IntAct/DIP/HPRD) [PMID 10583729, 17470806]; APP (IntAct) [PMID 32814053]; CALM1 (BIND/HPRD) [PMID 15670850]; CALM2 (BIND/IntAct/HPRD) [PMID 15670850]; CALM3 (BIND/HPRD) [PMID 15670850]; CFTR (IntAct) [PMID 35156780]; CLU (BioGRID) [PMID 25451228]; TSC22D1 (IntAct) [PMID 34681573]; ZDHHC15 (IntAct/BioGRID) [PMID 32296183].